# Oncogene Induced Senescence

Organism: Homo sapiens
Source: Harmonizome dataset Reactome Pathways 2024
Set type: pathway
Association: protein-pathway associations from curated pathways
Measurement: association by literature curation

Genes (33):
TNRC6C UBA52 TFDP2 UBC CDKN2C CDK6 CDKN2B MAPK1 MDM4 CDKN2D ETS2 TFDP1 ERF MAPK3 TNRC6B TP53 AGO1 ETS1 CDKN2A CDK4 E2F1 RPS27A AGO4 RB1 MDM2
E2F2 ID1 AGO3 MOV10 E2F3 UBB TNRC6A SP1

Link: https://reactome.org/PathwayBrowser/#/R-HSA-2559585
